# TOV-21G

Organism: Homo sapiens
Source: Enrichr library DepMap WG CRISPR Screens Sanger CellLines 2019
Set type: genes whose CRISPR knockout reduces the fitness of a cancer cell line
Resource: https://depmap.org/

Genes (205):
RRAGC, WRN, RNF31, PPM1D, ELP5, QRSL1, POT1, GOLGA8M, CYCS, GLRX5, MCPH1, SLC25A38, GTF3C5, GPX4, PRPF39, ELMO2, AIRIM, HIGD2A, CTU1, RRAGA, MOCS3, AMD1, ELP6, BRD2, RPL22L1,
SHQ1, MRPL17, PFDN5, HUS1, TEDC1, RPS19BP1, ACTR3, XPR1, RPN2, INS, GTF2H3, DEFB103A, PELO, ADAT3, TTC4, DNLZ, ZNF705D, BZW1, ABRAXAS1, MAP1LC3B, BMI1, POLR1E, BTBD7, MYH10, FDX1,
CCAR1, NDUFAF1, SDHB, SLC25A26, TIMCC, CDIPT, NAMPT, PRB4, ITGAV, SMS, PTK2, MDM4, NDUFB7, VPS35, GTF3C4, GFPT1, DLD, RELA, DCLRE1B, DPY30, PIK3R4, ZWILCH, ZNF622, GEN1, IKBKG,
NAA25, SKA3, HSCB, CCDC12, RTEL1, VHL, TLK2, DDX11, GEMIN2, EED, ELP2, CIP2A, ARFRP1, YWHAZ, TELO2, FNBP4, LGALS9, DNMT1, MAP3K7, ETFRF1, PIGY, CTU2, GLRX3, COXFA4, DCTN4,
YARS2, MARS2, SCGB1C1, TRIP13, BTF3, THG1L, NDOR1, KRTAP10-4, PPM1G, PINX1, WDR89, KNTC1, ILK, CFLAR, MRPL46, TIMM22, XPOT, PRAC1, WDR55, LIAS, FERMT2, FNTB, KIDINS220, TSEN2, URM1,
TUBB8, USP7, PA2G4, OSBP, SNRPC, DHX33, ZNF285, RTTN, RTCB, VCF2, CCDC86, TRA2B, ZNF574, ZRSR2, MDM2, SRP72, METAP1, ACO2, TMEM258, CHCHD3, NSMCE2, APEX2, FAM50A, OIP5, TUBE1,
HEATR3, DEFB103B, KTI12, AHCY, DNAJC9, KCTD10, COG3, CYRIB, PDCD2, USP36, NOLC1, C19orf53, NOL11, USB1, SPRR1B, YWHAE, SDHD, ANKRD36, UBE2N, EIF4G2, ZNF730, PARD3, KRTAP5-8, CRIPTO, PUM3,
NDUFAB1, TAF13, KRTAP9-6, KRTAP9-2, VTI1B, VCX2, HSPD1, ATF4, ZNHIT3, CSK, NOP9, XRCC2, VCX, GNB1L, RMI1, DPAGT1, MRPL49, POLR2M, NELFA, SOD2, UMPS, FAM25A, F8A3, TUBD1, TPI1,
GCSH, PDCD5, MSTO1, WAC, MYL6
